GO term: G protein-coupled olfactory receptor activity
Species: Mus musculus
Database: Gene Ontology annotations
Description: Combining with an odorant and transmitting the signal across the membrane by activating an associated G-protein; promotes the exchange of GDP for GTP on the alpha subunit of a heterotrimeric G-protein complex.
Identifier: GO:0038022
Synonyms: G-protein coupled odorant receptor activity; G-protein coupled olfactory receptor activity; olfactory receptor activity, G-protein coupled
Parent terms: is a G protein-coupled receptor activity; is a olfactory receptor activity
Aspect: molecular function
Evidence codes: IDA direct assay; IEA electronic annotation; IGI genetic interaction; IMP mutant phenotype; ISO sequence orthology; ISS sequence or structural similarity

Genes annotated directly (11):
- Or1a1 (olfactory receptor family 1 subfamily A member 1): enables, ISS; ISO
- Or1a1b (olfactory receptor family 1 subfamily A member 1B): enables, IDA (has input Gnal; part of adenylate cyclase-activating G protein-coupled receptor signaling pathway) PMID:15598656; ISO
- Or51e2 (olfactory receptor family 51 subfamily E member 2): enables, IEA; ISO
- Or6a2 (olfactory receptor family 6 subfamily A member 2): enables, IDA PMID:29569669; IDA PMID:9875846; IEA; ISO
- Vmn2r1 (vomeronasal 2, receptor 1): enables, IMP (occurs in vomeronasal sensory neuron) PMID:29465786
- Vmn2r120 (vomeronasal 2, receptor 120): enables, IGI with Vmn2r1 (occurs in vomeronasal sensory neuron) PMID:29465786
- Vmn2r26 (vomeronasal 2, receptor 26): enables, IGI with Vmn2r1 (occurs in vomeronasal sensory neuron) PMID:29465786
- Vmn2r65 (vomeronasal 2, receptor 65): enables, IGI with Vmn2r1 (occurs in vomeronasal sensory neuron) PMID:29465786
- Vmn2r81 (vomeronasal 2, receptor 81): enables, IGI with Vmn2r1 (occurs in vomeronasal sensory neuron) PMID:29465786
- Vmn2r82 (vomeronasal 2, receptor 82): enables, IGI with Vmn2r1 (occurs in vomeronasal sensory neuron) PMID:29465786
- Vmn2r83 (vomeronasal 2, receptor 83): enables, IGI with Vmn2r1 (occurs in vomeronasal sensory neuron) PMID:29465786

Genes annotated directly: enables, ISO (6):
- Or5an1 (olfactory receptor family 5 subfamily AN member 1)
- Or5an10 (olfactory receptor family 5 subfamily AN member 10)
- Or5an11 (olfactory receptor family 5 subfamily AN member 11)
- Or5an1b (olfactory receptor family 5 subfamily AN member 1B)
- Or5an1c (olfactory receptor family 5 subfamily AN member 1C)
- Or5an9 (olfactory receptor family 5 subfamily AN member 9)
